Organism: Homo sapiens
Source: Enrichr library lncHUB lncRNA Co-Expression
Set type: genes whose expression correlates most with the named gene across public RNA-seq samples
Resource: https://amp.pharm.mssm.edu/lnchub/

Genes (100):
ZNHIT1, CST8, TSLIG1, TMEM225, GEMIN6, PRSS37, HSPB9, KCNJ14, CYLC2, MRPS15, MIP, PMF1, OR5A1, MRPL52, SEC14L3, ABHD1, UBE3D, GOLGA6D, GOLGA6L2, TMEM271, GOLGA8F, DKKL1, OCEL1, DEFB105A, DDTL,
SPATA3, TEX51, OR6S1, METTL21A, OR5W2, SLC35G4, LENG9, CBLL2, OR6C76, C10orf67, TRIM64C, GOLGA6C, GOLGA6A, OR5AP2, SLC35G3, ATOX1, TMEM223, GJD4, GALNTL5, TMEM269, DAND5, HINT2, MED19, GOLGA6B, EVA1B,
SIAH3, IL23R, DEPDC4, SHOX, NTMT2, ZNF593, CRX, FBXO48, LYPD4, OR10K1, OR9Q1, CHCHD10, FGF23, OR4K2, NDUFA3, CCDC73, ZNF563, GLT6D1, KIR3DX1, SLC35G5, STPG2, PPP5D1P, SKIDA1, TEX54, FUOM,
SLC19A4P, OR2B3, CATSPER4, CCDC142, KRTCAP2, PROP1, GSTT4, NCR1, GOLGA8G, RNF181, OR2AT4, DDT, ASB18, MSANTD1, NFILZ, ALG14, TRIM75, TRIR, FAM221B, DEFB118, DAOA, PCDHB1, TAAR5, EXD1, RBMX2

Gene set: LINC01972
